Organism: Drosophila melanogaster
Source: Alliance of Genome Resources disease annotations
Evidence codes: IEA electronic annotation

Associated genes (1):
- Eno (Enolase): implicated via orthology, IEA based on ENO3 (Hsa)

Disease: glycogen storage disease XIII
A glycogen storage disease that has material basis in homozygous or compound heterozygous mutation in the ENO3 gene, which encodes beta-enolase, on chromosome 17p13.
Identifier: DOID:0061288
Synonyms: ENO3-RELATED CONDITION; Enolase 3 Deficiency; Enolase-Beta Deficiency; GLYCOGEN STORAGE DISEASE DUE TO MUSCLE BETA-ENOLASE DEFICIENCY; GSD13; GSD XIII
Parent terms: is a autosomal recessive disease; is a glycogen storage disease
